MDA-MB-157
Homo sapiens, Harmonizome dataset Sanger Dependency Map Cancer Cell Line Proteomics

cell line derived from Breast Carcinoma Metastasis (Cell Model Passports, SIDM00529)

Link: https://cellmodelpassports.sanger.ac.uk/passports/SIDM00529
Set type: cell line
Association: gene-cell line associations by differential expression of genes across cell lines
Measurement: protein expression by mass spectrometry

Higher abundance (96):
ADNP AFG3L2 AIF1L ALPL APOO APP ARGLU1 ARHGAP30 ARHGAP5 ASH2L C2CD2 CARS2 CCDC106 CDC42EP4 CHD4 CHMP7 CLPP CLTB COQ9 CPQ CYC1 DCXR DNAJA3 EDC4 EHBP1L1
FBXO2 FRA1D GAA GATAD2B GLS2 GTF3C3 HARS2 HAX1 HCCS HSPBP1 INTS10 IRF2BP1 IRF2BPL ISCA2 ISOC2 KIAA2013 KRT16 LRCH4 MAP2K7 MRGBP MTA1 MTIF2 NCBP1 NCBP2 NDUFA2
NDUFS3 NDUFS5 NDUFS8 NOL8 PDK3 PEG3 PLD2 POC1B POP1 PPDPF PRPF31 PRPF39 PTOV1 PUF60 PUM3 PYCR2 PYGL RBM10 RBM15 RBM25 RBM27 RCOR3 RDH13 SHROOM3 SON
SORBS2 STX16 STX6 SYNPO2 TACO1 TCERG1 TCOF1 TRPS1 TTTY16 UBR5 UQCRB UQCRFS1 UQCRH USP39 UXT WDR18 WDR44 WDR55 XYLT2 ZNF229 ZNF787

Lower abundance (97):
- CDCA3 (cell division cycle associated 3)
- PARD3 (par-3 family cell polarity regulator)
- RNF185 (ring finger protein 185)
- PEX19 (peroxisomal biogenesis factor 19)
- FLVCR1 (FLVCR choline and heme transporter 1)
- PLK1 (polo like kinase 1)
- DPP3 (dipeptidyl peptidase 3)
- DNAJB4 (DnaJ heat shock protein family (Hsp40) member B4)
- RNF181 (ring finger protein 181)
- C17orf75 (chromosome 17 open reading frame 75)
- EXOC6B (exocyst complex component 6B)
- RAB7B (RAB7B, member RAS oncogene family)
- ALDH3A1 (aldehyde dehydrogenase 3 family member A1)
- MYOZ2 (myozenin 2)
- DHX29 (DExH-box helicase 29)
- GNPAT (glyceronephosphate O-acyltransferase)
- ITGA2 (integrin subunit alpha 2)
- MYO19 (myosin XIX)
- C3 (complement C3)
- CD276 (CD276 molecule)
- FKBP10 (FKBP prolyl isomerase 10)
- TMTC3 (transmembrane O-mannosyltransferase targeting cadherins 3)
- DHRS4 (dehydrogenase/reductase 4)
- ANKLE2 (ankyrin repeat and LEM domain containing 2)
- ADGRL2 (adhesion G protein-coupled receptor L2)
- RNF5 (ring finger protein 5)
- PWP2 (PWP2 small subunit processome component)
- MEA1 (male-enhanced antigen 1)
- RNF214 (ring finger protein 214)
- FAM3C (FAM3 metabolism regulating signaling molecule C)
- RAB14 (RAB14, member RAS oncogene family)
- PIP4K2C (phosphatidylinositol-5-phosphate 4-kinase type 2 gamma)
- ZNF280C (zinc finger protein 280C)
- NHLRC2 (NHL repeat containing 2)
- ACBD6 (acyl-CoA binding domain containing 6)
- HSPB8 (heat shock protein family B (small) member 8)
- PTAR1 (protein prenyltransferase alpha subunit repeat containing 1)
- KTI12 (KTI12 chromatin associated homolog)
- SCAF1 (SR-related CTD associated factor 1)
- KRT72 (keratin 72)
- ZNF428 (zinc finger protein 428)
- ORC3 (origin recognition complex subunit 3)
- LYPLAL1 (lysophospholipase like 1)
- DNAJC10 (DnaJ heat shock protein family (Hsp40) member C10)
- MINPP1 (multiple inositol-polyphosphate phosphatase 1)
- LOC105371242
- FDFT1 (farnesyl-diphosphate farnesyltransferase 1)
- SEC24A (SEC24 homolog A, COPII component)
- TSG101 (tumor susceptibility 101)
- TRMT61B (tRNA methyltransferase 61B)
- POMP (proteasome maturation protein)
- ERP29 (endoplasmic reticulum protein 29)
- NME3 (NME/NM23 nucleoside diphosphate kinase 3)
- OVCA2 (OVCA2 serine hydrolase domain containing)
- KRT19 (keratin 19)
- TMF1 (TATA element modulatory factor 1)
- DHRS7 (dehydrogenase/reductase 7)
- INTS6 (integrator complex subunit 6)
- PARP14 (poly(ADP-ribose) polymerase family member 14)
- ATP13A3 (ATPase 13A3)
- FBXO22 (F-box protein 22)
- RAB34 (RAB34, member RAS oncogene family)
- UBA6 (ubiquitin like modifier activating enzyme 6)
- KIF16B (kinesin family member 16B)
- PROCR (protein C receptor)
- SETMAR (SET and mariner transposase domain methyltransferase)
- CTSZ (cathepsin Z)
- MRPS6 (mitochondrial ribosomal protein S6)
- EPB41 (erythrocyte membrane protein band 4.1)
- PEF1 (penta-EF-hand domain containing 1)
- EXOC3 (exocyst complex component 3)
- NUDT8 (nudix hydrolase 8)
- KIF7 (kinesin family member 7)
- IGSF1 (immunoglobulin superfamily member 1)
- FGF2 (fibroblast growth factor 2)
- AASTH16
- MINK1 (misshapen like kinase 1)
- SLBP (stem-loop histone mRNA binding protein)
- ATXN2 (ataxin 2)
- CNTNAP1 (contactin associated protein 1)
- HNRNPUL1 (heterogeneous nuclear ribonucleoprotein U like 1)
- MGST2 (microsomal glutathione S-transferase 2)
- EEF1E1 (eukaryotic translation elongation factor 1 epsilon 1)
- PIK3C3 (phosphatidylinositol 3-kinase catalytic subunit type 3)
- ALG13 (ALG13 UDP-N-acetylglucosaminyltransferase subunit)
- CALHM2 (calcium homeostasis modulator family member 2)
- TUBB8 (tubulin beta 8 class VIII)
- DUSP9 (dual specificity phosphatase 9)
- ANO6 (anoctamin 6)
- PRRC2B (proline rich coiled-coil 2B)
- EIF2A (eukaryotic translation initiation factor 2A)
- NUBP2 (NUBP iron-sulfur cluster assembly factor 2, cytosolic)
- TMEM165 (transmembrane protein 165)
- PTGES (prostaglandin E synthase)
- KIFAP3 (kinesin associated protein 3)
- CCAR2 (cell cycle and apoptosis regulator 2)
- SLC7A1 (solute carrier family 7 member 1)
